# JAZF1 (JAZF zinc finger 1)

Organism: Homo sapiens
Source: ChEA3 tissue library, ovary
Content: genes co-expressed with the factor in samples of this tissue

Co-expressed genes (300):
MAF, AC006466.5, RP11-874G11.1, PPIE, TRBV18, NAA11, SNX2, USF1P1, CA15P2, AC129492.1, ANKRD24, BRWD3, CD2, KB-1183D5.16, MPC1L, CD247, CLEC4GP1, RP11-385M4.2, YTHDF2P1, IGLV2-33, WIPF1, IGLV2-18, OR7E39P, R3HDM1, TRBV20-1,
IGBP1P1, CBLN3, HNRNPA1P76, AKAP13, SF3A1, ASAH2B, IGHV3-22, GPR31, DRC5, RPL29P11, HECA, FAM111A, C1DP3, SAMD11P1, PARP12, IL17REL, RCBTB1, RPS19P6, LL22NC03-22A12.12, ACTG1P11, ACTG1P2, TIAM2, RNF123, GTF2F2, AC006499.2,
RP11-301G21.1, AKR1D1P1, PTGDR, RP11-357G3.1, RASL12, RP11-632K20.6, CYGB, IGLV10-54, NCKAP5L, ANP32AP1, ABHD17AP5, RP11-571F15.3, KCNJ4, CTD-2616J11.11, RIIAD1, KRTAP10-8, SIT1, FIS1, PPP3CA, TMEM150C, AC092718.1, TAX1BP1, RP1-102E24.6, SLC35D3, IGLV10-67,
CAPSL, ONECUT1, PTCHD1, USP25, ABHD4, TTI1, PACRG, E2F6P2, ESR2, GTF3C6, IGHV3-36, CHRDL1, CCDC181, GPC6, GOLGA6L7, SLC35E1P1, IGLV4-60, RP1-203P18.1, RP1-37E16.12, TCEAL1, ATP5MC1P5, FAM81B, FGD2, RP11-399F4.1, OR52P1,
RP11-174O3.3, KMT5AP1, CASP1, MAP1B, REXO1L12P, CAB39L, PIAS1, FOXB2, WBP4, GAL3ST4, SEPTIN7, CHRNA6, YY1, SCMH1, SP110, TPPP3, DNALI1, CD99L2, STRC, AC108039.3, DRC2, AMER1, DYNLT5, EEA1, UTP25,
KLF7, RUNX2, CADM3, DND1P1, TBC1D15, RAP1A, EVI2B, SCGB1D1, SPMIP6, CCN6, LIMS4, TM6SF1, MAPRE2, ZMYM5, NOBOX, AC004066.2, BPIFB3, PPID, WDR44, RP11-686G8.1, WI2-1896O14.1, IGLVI-70, ARMC8, LTA, RAB33A,
CARD16, SEC24B, CIMAP3, SMTNL1, NPR3, PPARD, LINGO2, RP11-534I8.1, CFAP276, APBA1, RP11-234A1.1, ITM2A, C11orf97, PPIL4, SPART, RSPH4A, FCGR1CP, FOXO1, SHTN1, ARHGAP42, PLEK, KIFAP3, FOS, PLA1A, FCGR2C,
CX3CR1, SUPT20H, RP11-864J10.2, THEM7P, APOBEC4, LHFPL6, FGF12, OSCP1, ANKRD61, TGM4, UPRT, MEIKIN, RORA, EGR1, MBNL2, CCL3L1, COG5, FAM151A, C1orf87, SOSTDC1, RRAGC, RNFT1, MOSPD1, PLA2G4A, GZMK,
MMP26, TRAV12-1, PAPPA, CCL4, NOL8, SGCB, AZIN2, ZNF474, DHFR2, RP11-352E6.2, DPRXP2, FAM13C, FLVCR2, CFAP90, TOB1, RIOX2, MAK, AASS, SPOPL, BNIP3L, PRSS3P1, TUBA4B, STEAP1, SPATS1, EVI2A,
MORN5, USPL1, MICAL2, RFX3, CLU, TCEAL9, CDADC1, RAB42P1, AC244489.1, CHP1, KCNA2, CBLL1, TEKT1, EGR2, LDLR, CCL3, RP11-100G15.10, CDC26, TRGV3, IKZF5, MMUT, ELF1, ARHGAP20, OR10Q2P, GLI3,
SRSF10, USP40, MAML2, MLLT10, GPR84, BLNK, IGHV3-47, HSD3BP2, KLF6, CLDND1, PDS5B, NCK1, FAM120B, PPFIA1, TRAV8-4, NREP, LRRC8C, IFITM3, CETP, FAM228A, RP11-544M22.13, BTN2A2, CPM, NFIL3, CADPS2,
CCDC82, SERINC3, TRAF6, C6orf132, VAMP4, CYP39A1, SMC2, JMJD1C, HCFC2, SLC9A9, DNAJB4, PPM1H, GPR183, APPL2, ULBP3, FOSB, LRRC66, CIART, CFAP126, ZDHHC6, FOXN3, RP4-778K6.1, YTHDC2, AL078584.1, MTMR2
